# type I interferon receptor binding (GO:0005132)

Organism: Homo sapiens
Source: miEAA, GO Annotations indirect mature

microRNAs (38):
hsa-miR-4786-5p, hsa-miR-1539, hsa-miR-216b-3p, hsa-miR-34a-5p, hsa-miR-4698, hsa-miR-6502-3p, hsa-miR-513a-3p, hsa-miR-30b-5p, hsa-miR-764, hsa-miR-3606-3p, hsa-miR-4756-3p, hsa-miR-6080, hsa-miR-8063, hsa-miR-30a-5p, hsa-miR-548c-3p, hsa-miR-335-5p, hsa-miR-4772-3p, hsa-miR-6505-5p, hsa-miR-4635, hsa-miR-125a-3p, hsa-miR-191-3p, hsa-miR-7-5p, hsa-miR-30e-5p, hsa-miR-603, hsa-miR-3919,
hsa-miR-503-3p, hsa-miR-513c-3p, hsa-miR-30c-5p, hsa-miR-607, hsa-miR-30d-5p, hsa-miR-122-5p, hsa-miR-5585-3p, hsa-miR-3934-5p, hsa-miR-4282, hsa-miR-26a-5p, hsa-miR-145-5p, hsa-let-7b-5p, hsa-miR-1306-5p
